regulation of cell growth
Rattus norvegicus, Gene Ontology annotations

Any process that modulates the frequency, rate, extent or direction of cell growth.

Identifier: GO:0001558
Parent terms: is a regulation of growth; is a regulation of cellular component organization
Regulates: regulates cell growth
Child terms with annotated genes: regulation of cell growth by extracellular stimulus (2); positive regulation of cell growth (204); negative regulation of cell growth (190); regulation of unidimensional cell growth (1); regulation of cell growth involved in cardiac muscle cell development (37); regulation of extent of cell growth (123); regulation of chondrocyte hypertrophy (1); regulation of dendrite extension (38)
Aspect: biological process
Further genes annotated only to more specific terms: 383
Evidence codes: IBA biological aspect of ancestor; IDA direct assay; IEA electronic annotation; IEP expression pattern; IMP mutant phenotype; ISO sequence orthology; ISS sequence or structural similarity; NAS non-traceable author statement; TAS traceable author statement

Genes annotated directly (16):
- Ilk (integrin-linked kinase): involved in, IMP PMID:16170337
- Cavin3 (caveolae associated protein 3): involved in, NAS PMID:9054438
- Hsd3b7 (hydroxy-delta-5-steroid dehydrogenase, 3 beta- and steroid delta-isomerase 7): involved in, IDA PMID:9199244
- Zfp382 (zinc finger protein 382): involved in, NAS PMID:9835615
- Wfdc1 (WAP four-disulfide core domain 1): involved in, IDA PMID:9468514; IBA
- Tgfb2 (transforming growth factor, beta 2): involved in, TAS PMID:11014222
- Fbln5 (fibulin 5): involved in, IEP PMID:10347091
- S100a10 (S100 calcium binding protein A10): involved in, NAS PMID:3422491
- Bap1 (BRCA1 associated deubiquitinase 1): involved in, ISS; IEA; ISO
- Stk11 (serine/threonine kinase 11): involved in, IEA; ISS; ISO
- Ceacam1 (CEA cell adhesion molecule 1): involved in, IDA PMID:11694516; IDA PMID:15467833
- Cd44 (CD44 molecule): involved in, IDA PMID:11316791
- Pttg1 (PTTG1 regulator of sister chromatid separation, securin): involved in, IMP PMID:9092795
- Wnt3 (Wnt family member 3): involved in, TAS PMID:9505170
- Il3 (interleukin 3): acts upstream of or within, ISO | involved in, IMP PMID:3086845
- Tgfb1 (transforming growth factor, beta 1): involved in, TAS PMID:12225958; IEA

Genes annotated directly: involved in, ISO (12):
- Meaf6 (MYST/Esa1-associated factor 6)
- Mtor (mechanistic target of rapamycin kinase)
- Cdk11bl1 (cyclin-dependent kinase 11B like 1)
- Cdk11b (cyclin-dependent kinase 11B)
- Creb3 (cAMP responsive element binding protein 3)
- Tnc (tenascin C)
- Fam107a (family with sequence similarity 107, member A)
- Lamtor2 (late endosomal/lysosomal adaptor, MAPK and MTOR activator 2)
- Kat7 (lysine acetyltransferase 7)
- Xbp1 (X-box binding protein 1)
- Uri1 (URI1, prefoldin-like chaperone)
- Jade1 (jade family PHD finger 1)

Genes annotated directly: acts upstream of or within, ISO (16):
Ccn5, Cdc73, Clstn1, Crkl, Ddr1, Epm2a, Gsk3b, Igfbp3, Igfbp4, Igfbp5, Il3ra, Lmx1a, Nanos1, Npm1, Rb1, Tsg101

Genes annotated directly: involved in, IEA (4):
- Igfbpl1 (insulin-like growth factor binding protein-like 1)
- Bmpr2 (bone morphogenetic protein receptor type 2)
- Igfbp7 (insulin-like growth factor binding protein 7)
- Kazald1 (Kazal-type serine peptidase inhibitor domain 1)

Genes annotated directly: involved in, IEA; ISO (7):
Atad3a, Ing4, Ing5, Kif14, Nubp1, Ptch2, Rptor

Genes annotated directly: involved in, ISS; ISO (5):
Mad2l2 Ros1 Dcun1d5 Lamtor1l1 Lamtor1

Shown not to apply (3):
- Tfrc (transferrin receptor): involved in, ISO
- Rab33b (RAB33B, member RAS oncogene family): involved in, ISO
- Meltf (melanotransferrin): involved in, ISO
